GO term: host cell surface receptor binding
Species: Homo sapiens
Database: Gene Ontology annotations
Description: Binding to a receptor on the host cell surface.
Identifier: GO:0046789
Parent terms: is a host cell surface binding
Aspect: molecular function
Evidence codes: TAS traceable author statement

Genes annotated directly (1):
- INHBB (inhibin subunit beta B): enables, TAS PMID:12456957
